Organism: Canis lupus familiaris
Source: Gene Ontology annotations
Aspect: biological process
Evidence codes: IEA electronic annotation

Genes annotated directly: involved in, IEA (5):
DSG2, AGT, EHD3, ACE2, TNNI3K

Further genes annotated to more specific terms (2):
- GJA5 (gap junction protein alpha 5)
- RYR2 (ryanodine receptor 2)

GO term: regulation of cardiac conduction
Any process that modulates the frequency, rate or extent of cardiac conduction.
Identifier: GO:1903779
Parent terms: is a regulation of heart contraction
Regulates: regulates cardiac conduction
Child terms with annotated genes: regulation of atrial cardiac muscle cell action potential (2)
